Organism: Mus musculus
Source: Enrichr library MGI Mammalian Phenotype Level 4 2024
Set type: genes associated with a phenotype
Resource: http://www.informatics.jax.org/

Genes (50):
Adar Nr1h4 Ctnnb1 Rela Mycn Epo Epor Sod2 Map2k4 Polb Sumf1 Rgn Iqgap2 Ikbkg Gba1 Entpd5 Vasn Creld2 Mir149 Rb1cc1 Lep Timp3 Igfbp1 Ncoa6 Aldh2
Adamts3 Faim Cbs Glmp Jun Pon3 Ldlr Ercc1 Meis2 Il10 Lepr Slc20a1 Ccr2 Il6ra Sec61a1 Selenop Tnip1 Ncoa5 Slc25a17 Rnf139 Krt18 Xbp1 Ikbkb Nfe2l2 Rbck1

Gene list: Increased Hepatocyte Apoptosis MP:0003887
